microRNA set: CACNG8
Species: Homo sapiens
Database: miEAA, miRTarBase mature

microRNAs (159):
hsa-miR-6873-3p, hsa-miR-6758-3p, hsa-miR-4433a-3p, hsa-miR-30c-1-3p, hsa-miR-143-5p, hsa-miR-3679-3p, hsa-miR-203b-3p, hsa-miR-660-3p, hsa-miR-548s, hsa-miR-1226-3p, hsa-miR-95-5p, hsa-miR-6809-3p, hsa-let-7c-5p, hsa-miR-335-5p, hsa-miR-3663-5p, hsa-miR-6749-3p, hsa-miR-30b-3p, hsa-miR-5586-3p, hsa-miR-603, hsa-miR-500b-3p, hsa-miR-429, hsa-miR-627-3p, hsa-miR-3187-3p, hsa-miR-329-3p, hsa-miR-6843-3p,
hsa-miR-1279, hsa-miR-3690, hsa-miR-4768-3p, hsa-miR-3941, hsa-miR-3615, hsa-miR-2114-3p, hsa-miR-6779-5p, hsa-miR-935, hsa-miR-422a, hsa-miR-466, hsa-miR-7109-3p, hsa-miR-512-5p, hsa-miR-5585-3p, hsa-miR-665, hsa-miR-371a-5p, hsa-miR-378c, hsa-miR-887-5p, hsa-miR-3664-3p, hsa-miR-378d, hsa-miR-5690, hsa-miR-371b-5p, hsa-miR-1303, hsa-miR-3938, hsa-miR-6740-5p, hsa-miR-485-5p,
hsa-miR-6766-3p, hsa-miR-6131, hsa-miR-1237-3p, hsa-miR-4649-3p, hsa-miR-4680-3p, hsa-miR-7160-5p, hsa-miR-378a-5p, hsa-miR-378a-3p, hsa-miR-6895-3p, hsa-miR-4695-5p, hsa-miR-940, hsa-miR-1273h-5p, hsa-miR-6500-3p, hsa-miR-4435, hsa-miR-6790-3p, hsa-miR-6893-5p, hsa-miR-223-3p, hsa-miR-6833-3p, hsa-miR-378f, hsa-miR-616-5p, hsa-miR-6848-3p, hsa-miR-4635, hsa-miR-3650, hsa-miR-578, hsa-miR-4652-3p,
hsa-miR-510-5p, hsa-miR-1248, hsa-miR-4743-3p, hsa-miR-3689b-3p, hsa-miR-4755-5p, hsa-miR-483-5p, hsa-miR-6894-3p, hsa-miR-3120-5p, hsa-miR-6817-3p, hsa-miR-4438, hsa-miR-7151-3p, hsa-miR-6832-5p, hsa-miR-3124-3p, hsa-miR-6807-5p, hsa-miR-652-3p, hsa-miR-4279, hsa-let-7b-5p, hsa-miR-588, hsa-miR-4697-3p, hsa-miR-6884-5p, hsa-miR-3929, hsa-miR-372-5p, hsa-miR-92b-5p, hsa-miR-6504-3p, hsa-miR-8485,
hsa-miR-4755-3p, hsa-miR-7108-3p, hsa-miR-4768-5p, hsa-miR-6514-3p, hsa-miR-30c-2-3p, hsa-miR-4478, hsa-miR-640, hsa-miR-216b-3p, hsa-miR-1827, hsa-miR-4252, hsa-miR-4665-3p, hsa-miR-6808-5p, hsa-miR-378e, hsa-miR-526b-5p, hsa-miR-5193, hsa-miR-6821-3p, hsa-miR-200b-3p, hsa-miR-1234-3p, hsa-miR-5006-3p, hsa-let-7d-5p, hsa-miR-7107-5p, hsa-miR-1911-3p, hsa-miR-378i, hsa-miR-6868-3p, hsa-miR-211-5p,
hsa-miR-34b-3p, hsa-miR-4254, hsa-miR-3689a-3p, hsa-miR-4722-5p, hsa-miR-3140-5p, hsa-miR-623, hsa-miR-6780a-5p, hsa-miR-7110-3p, hsa-miR-1245a, hsa-miR-193b-5p, hsa-miR-7158-3p, hsa-miR-197-3p, hsa-miR-4258, hsa-miR-4452, hsa-miR-6849-3p, hsa-miR-6513-3p, hsa-miR-3614-5p, hsa-miR-3689c, hsa-miR-6499-3p, hsa-miR-8079, hsa-miR-204-5p, hsa-miR-6845-3p, hsa-miR-6888-3p, hsa-miR-4672, hsa-miR-362-3p,
hsa-miR-6788-5p, hsa-miR-6740-3p, hsa-miR-4701-5p, hsa-miR-200c-3p, hsa-miR-378b, hsa-miR-6832-3p, hsa-miR-373-5p, hsa-miR-3182, hsa-miR-378h
